# Cancer stem cell, Pancreatic duct, Pancreatic Cancer

Organism: Homo sapiens
Source: CellMarker 2.0
Tissue: Pancreatic duct
Condition: Pancreatic Cancer

Marker genes (6):
- FLOT2 (flotillin 2): reported as ESA; experiment (PMID 32781084)
- PAF1 (PAF1 component of Paf1/RNA polymerase II complex): reported as PD2; experiment (PMID 32781084)
- POU5F1 (POU class 5 homeobox 1): experiment (PMID 32781084)
- PROM1 (prominin 1): reported as CD133; experiment (PMID 32781084)
- SOX9 (SRY-box transcription factor 9): experiment (PMID 32781084)
- β-CATENIN: experiment (PMID 32781084)

Papers: RNA Polymerase II-Associated Factor 1 Regulates Stem Cell Features of Pancreatic Cancer Cells, Independently of the PAF1 Complex, via Interactions With PHF5A and DDX3. Gastroenterology 2020 (PMID 32781084)
